autosomal recessive progressive external ophthalmoplegia 1
Mus musculus, Alliance of Genome Resources disease annotations

A chronic progressive external ophthalmoplegia that has material basis in homozygous or compound heterozygous mutation in the POLG gene on chromosome 15q26.1.

Identifier: DOID:0111522
Synonyms: PEOB1; progressive external ophthalmoplegia with mitochondrial dna deletions, autosomal recessive 1
Parent terms: is a Progressive External Ophthalmoplegia with Mitochondrial DNA Deletions, Autosomal Recessive
Evidence codes: IEA electronic annotation

Associated genes (1):
- Polg (polymerase (DNA directed), gamma): implicated via orthology, IEA based on POLG (Hsa)
